Kinase: TRIB2 (tribbles pseudokinase 2)
Species: Homo sapiens
Database: KEA3, ARCHS4.coexp library
Content: genes co-expressed with the kinase across public RNA-seq samples

Co-expressed genes (300):
ABI2, ADAMTS3, ADCY1, ADGRL2, ADGRL3, AGAP1, APBA2, APBB1, APP, ARHGAP21, ARHGAP33, ARNT2, ARVCF, ATAT1, ATCAY, ATP9A, AUTS2, B3GAT1, B4GALNT4, BASP1, BCHE, BLCAP, BOC, CACNG4, CACNG7,
CADM4, CASK, CCDC184, CDH2, CDH4, CDK5R1, CDKN1B, CDON, CELF3, CEP170, CHL1, CHST3, CIRBP, CLASP2, CLIP2, CLIP3, CNTFR, COL1A2, COLGALT2, CORO2B, CRACD, CRB2, CRISPLD1, CRMP1, CSPG5,
CTNNA2, CTNND2, DBN1, DCAF7, DCHS1, DCLK1, DCLK2, DDR1, DENND2A, DIRAS1, DNER, DPYSL3, DPYSL4, DPYSL5, DYNC1LI2, DZIP1, EBF3, EDNRB, EIF4G2, ELAVL3, ELMOD1, ENO2, ETV1, ETV5, EXTL3,
FABP7, FAM131B, FAM168A, FAM168B, FAM171A2, FAM181B, FAM219A, FAT3, FEZ1, FGFBP3, FGFR1, FNBP1L, FXYD6, FYN, FZD3, GAP43, GAS1, GBX2, GDF10, GDI1, GNB1, GNG2, GPC2, GPM6B, GPR161,
GPRIN1, GRIA1, GRIA4, GRIK3, GSTA4, GTF2I, GTF2IP4, HIP1, HMGCR, HMGCS1, HS6ST1, HSDL1, IGFBP2, IGFBPL1, IGLON5, IGSF3, IL17RD, ILDR2, INA, IRX1, ITGB8, ITPKB, KCNQ2, KIDINS220, KIF1B,
KIF21A, KIF21B, KIF3C, KIF5C, KLC1, KLF12, KLHDC8A, L1CAM, LIFR, LLGL1, LRIG1, LRP4, LRRC4B, LRRN1, LRRN3, LZTS1, MACROH2A2, MAGED1, MAGED4, MAGED4B, MAP2, MAP4K4, MAP6, MAPT, MARCKS,
MARCKSL1, MATCAP1, MEGF10, MEGF8, MLC1, MLLT11, MMP16, MMP17, MN1, MPDZ, MSI2, MTCL2, MTCL3, MVB12B, MYEF2, NCAM1, NCAN, NDFIP1, NES, NLGN2, NLGN4X, NOVA1, NPAS3, NRCAM, NREP,
NRXN2, NSG2, NTRK2, OBSL1, OLIG2, PAFAH1B1, PBX3, PCBP4, PCDHB10, PCDHB2, PCDHGB6, PCDHGB7, PCDHGC3, PEG10, PFN2, PGAP1, PHF21B, PIP4K2B, PJA1, PJA2, PKIA, PLCG1, PLPPR2, PNMA1, PNMA2,
PODXL2, POU3F2, POU3F3, POU3F4, PRRC2B, PTMS, PTN, PTPRA, PTPRD, PTPRG, PTPRS, PTPRZ1, PXDNL, QKI, RBFOX2, RCOR2, REEP1, RFX4, RGMA, RGMB, RNF144A, ROBO1, RTL6, RUFY3, SALL1,
SBK1, SCRN1, SDC3, SDK1, SEMA5B, SEMA6A, SEMA6D, SEPTIN2, SEPTIN3, SEPTIN9, SEZ6L, SHC3, SLC1A3, SLC35E2B, SLC35F1, SMARCC2, SORCS1, SOX1, SOX2, SOX9, SPRED1, SPRY2, SPRY4, SPTAN1, SREBF2,
ST6GALNAC5, ST8SIA2, STMN3, STMN4, STOX2, SV2A, SYT11, TBC1D16, TCAF1, TCF12, TENM3, TIMP2, TMEFF1, TMEM178B, TMEM35A, TNC, TNIK, TNKS, TNPO2, TRIM2, TRIM67, TRO, TSPAN11, TTC3, TTYH1,
TTYH3, TUB, TUBA1A, TUBB, TUBB2A, TUBB2B, TUBB3, UCHL1, USP11, USP22, VANGL2, VIM, WDR82, WSB1, WSCD1, YWHAQ, ZEB1, ZIC1, ZMIZ1, ZNF423, ZNF436, ZNF532, ZNF608, ZNF704, ZNF853
